# nephronophthisis

Organism: Rattus norvegicus
Source: Rat Genome Database disease ontology annotations
Evidence codes: ISO sequence orthology; ISS sequence or structural similarity

A kidney disease that is characterized by a chronic tubulointerstitial nephritis that progress to terminal renal failure during the second decade (juvenile form) or before the age of 5 years (infantile form) resulting from dysfunction of ciliary proteins (ciliopathy).

Genes annotated directly (36):
- Adamts9 (ADAM metallopeptidase with thrombospondin type 1 motif, 9): ISO from ClinVar PMID:25741868
- Ahi1 (Abelson helper integration site 1): ISO from ClinVar PMID:15322546; ISS from MouseDO
- Cep290 (centrosomal protein 290): ISO from ClinVar PMID:16199547; ISO from ClinVar PMID:16682970; ISS from MouseDO
- Cntrl (centriolin): ISS from MouseDO
- Dync2h1 (dynein cytoplasmic 2 heavy chain 1): ISO from ClinVar PMID:25741868
- Fam186b (family with sequence similarity 186, member B): ISO from ClinVar PMID:26489029
- Fan1 (FANCD2 and FANCI associated nuclease 1): ISO from ClinVar PMID:25741868
- Galnt12 (polypeptide N-acetylgalactosaminyltransferase 12): ISO from ClinVar PMID:12872123
- Glis2 (GLIS family zinc finger 2): ISO from ClinVar PMID:25741868
- Hemgn (hemogen): ISO from ClinVar PMID:12872123
- Hnf1b (HNF1 homeobox B): ISO from ClinVar PMID:15068978
- Ift140 (intraflagellar transport 140): ISO from ClinVar PMID:28492532
- Ift172 (intraflagellar transport 172): ISO from ClinVar PMID:25741868
- Incenp (inner centromere protein): ISO from ClinVar PMID:26489029
- Invs (inversin): ISO from ClinVar PMID:11935322; ISO from ClinVar PMID:12872123
- Iqcb1 (IQ motif containing B1): ISO from ClinVar PMID:15723066; ISO PMID:18076122
- Kat6b (lysine acetyltransferase 6B): ISO from ClinVar PMID:25741868
- Kif7 (kinesin family member 7): ISO from ClinVar PMID:21552264
- Mocos (molybdenum cofactor sulfurase): ISO from ClinVar PMID:25741868
- Nans (N-acetylneuraminate synthase): ISO from ClinVar PMID:12872123
- Nphp1 (nephrocystin 1): ISO from ClinVar PMID:10620543; ISO PMID:17855640
- Nphp3 (nephrocystin 3): ISO from ClinVar PMID:10631142; ISO from ClinVar PMID:12872122; ISO PMID:17855640
- Nphp4 (nephrocystin 4): ISO from ClinVar PMID:11920287; ISO from ClinVar PMID:12205563; ISO PMID:17855640
- Pias1 (protein inhibitor of activated STAT, 1): ISO from ClinVar PMID:26489029
- Pkd1 (polycystin 1, transient receptor potential channel interacting): ISO from ClinVar PMID:25741868
- Pkhd1 (PKHD1 ciliary IPT domain containing fibrocystin/polyductin): ISO from ClinVar PMID:11898128
- Rbm48 (RNA binding motif protein 48): ISO from ClinVar PMID:26489029
- Rlig1 (RNA 5'-phosphate and 3'-OH ligase 1): ISO from ClinVar PMID:25741868
- Rmnd1 (required for meiotic nuclear division 1 homolog): ISO from ClinVar PMID:24033266
- Rpgrip1l (Rpgrip1-like): ISO PMID:17558409; ISO from ClinVar PMID:18414213
- Sdccag8 (SHH signaling and ciliogenesis regulator SDCCAG8): ISS from MouseDO
- Tdrd7 (tudor domain containing 7): ISO from ClinVar PMID:12872123
- Tmem67 (transmembrane protein 67): ISO from ClinVar PMID:17160906; ISO PMID:29956005
- Ttc21b (tetratricopeptide repeat domain 21B): ISO from ClinVar PMID:15133511; ISO from ClinVar PMID:17576681
- Wdr19 (WD repeat domain 19): ISO from ClinVar PMID:22019273
- Wwtr1 (WW domain containing transcription regulator 1): ISS from MouseDO

Genes annotated directly: ISO from ClinVar (5):
- Clcn5 (Cl-/H+ antiporter 5)
- Cplane1 (ciliogenesis and planar polarity effector complex subunit 1)
- Mkks (MKKS centrosomal shuttling protein)
- Nipbl (NIPBL, cohesin loading factor)
- Ren (renin)

Further genes annotated to more specific terms (11):
Cep83, Cep164, Mapkbp1, Zfp423, Rangap1, Xpnpep3, Nek8<lpkArc>, Slc41a1, Dcdc2a, Nek8, Anks6

Identifier: DOID:12712
Synonyms: medullary cystic disease; medullary cystic kidney
Parent terms: is a autosomal recessive disease; is a cystic kidney disease
Child terms with annotated genes: nephronophthisis 1 (14); nephronophthisis 2 (3); nephronophthisis 3 (1); nephronophthisis 4 (1); nephronophthisis 7 (1); nephronophthisis-like nephropathy 1 (2); nephronophthisis 11 (1); nephronophthisis 12 (1); nephronophthisis 9 (2); nephronophthisis 13 (1); nephronophthisis 14 (1); nephronophthisis 15 (1); nephronophthisis 16 (1); nephronophthisis 18 (1); nephronophthisis 19 (1); nephronophthisis 20 (1); Nephronophthisis-like Nephropathy 2 (1)
